Rifaximin
Homo sapiens, DSigDB

Evidence: approved drug, PubChem bioassay activity

Targets (2):
- NR1I2 (nuclear receptor subfamily 1 group I member 2): EC50 2.2 uM; EC50 4.0 uM
- TDP1 (tyrosyl-DNA phosphodiesterase 1): Potency 13.3359 uM
